cytology
Homo sapiens, Harmonizome dataset GeneRIF Biological Term Annotations

Set type: biological term
Association: gene-biological term associations from literature-supported statements describing functions of genes
Measurement: association by literature curation

Genes (50):
ALK, ANO1, BRAF, CASP8, CD44, CDKN2A, CLSPN, COL18A1, CXCL12, DAPK1, EGFR, ERBB2, HOXB7, HRAS, HSPBP1, IGF2BP3, KRAS, KRT20, KRT5, LGALS3, MGMT, MKI67, MLH1, MSX2, MUC1,
MUC5AC, NDP, NEK2, NKX2-1, NPTX2, NR1H2, NR1H3, PAX2, PAX8, PLK1, PPARA, PPARD, PPARG, RARB, S100A4, SDC1, SLC2A1, TERC, TERT, TP53, TP63, TP73, VEGFA, WT1, XRCC1
